Organism: Homo sapiens
Source: MSigDB 2026.2.Hs, GO biological process

Members (16):
ZPR1, ETS1, USP50, CDKN2A, USPL1, SERBP1, WRAP53, AFF2, SUMO1P1, DYRK3, PML, SRPK2, VRK1, NEAT1, HIPK2, HABP4

Set: GOBP_NUCLEAR_BODY_ORGANIZATION
nuclear body organization
Exact source: GO:0030575
